GO term: aldehyde dehydrogenase (NADP+) activity
Species: Dictyostelium discoideum
Database: Gene Ontology annotations
Description: Catalysis of the reaction: an aldehyde + NADP+ + H2O = an acid + NADPH + H+.
Identifier: GO:0033721
Parent terms: is a aldehyde dehydrogenase [NAD(P)+] activity
Child terms with annotated genes: glyceraldehyde-3-phosphate dehydrogenase (NADP+) (non-phosphorylating) activity (1)
Aspect: molecular function
Evidence codes: IEA electronic annotation

Genes annotated directly (1):
- comG (aldehyde dehydrogenase): enables, IEA

Further genes annotated to more specific terms (1):
DDB_G0270028
